positive regulation of protein deacetylation
Homo sapiens, Harmonizome dataset GO Biological Process Annotations 2015

Any process that increases the rate, frequency, or extent of protein deacetylation, the removal of an acetyl group from a protein amino acid. An acetyl group is CH3CO-, derived from acetic [ethanoic] acid. (Gene Ontology, GO_0090312)

Link: http://amigo.geneontology.org/amigo/term/GO:0090312
Set type: biological process

Genes (16):
- NCOR1 (nuclear receptor corepressor 1)
- PRKD2 (protein kinase D2)
- TP53 (tumor protein p53)
- NIPBL (NIPBL cohesin loading factor)
- SREBF1 (sterol regulatory element binding transcription factor 1)
- LPIN1 (lipin 1)
- TGFB1 (transforming growth factor beta 1)
- DYRK1A (dual specificity tyrosine phosphorylation regulated kinase 1A)
- CTBP1 (C-terminal binding protein 1)
- FNTA (farnesyltransferase, CAAX box, subunit alpha)
- VEGFA (vascular endothelial growth factor A)
- BCL6 (BCL6 transcription repressor)
- JDP2 (Jun dimerization protein 2)
- BRMS1 (BRMS1 transcriptional repressor and anoikis regulator)
- PRKD1 (protein kinase D1)
- RIPK3 (receptor interacting serine/threonine kinase 3)
